Organism: Aspergillus nidulans FGSC A4
Source: Gene Ontology annotations
Aspect: molecular function
Evidence codes: IBA biological aspect of ancestor; IEA electronic annotation

Genes annotated directly (1):
- atg4: enables, IBA; IEA

GO term: protein-phosphatidylethanolamide deconjugating activity
Catalysis of the reaction: [protein]-C-terminal L-amino acid-glycyl-phosphatidylethanolamide + H2O = [protein]-C-terminal L-amino acid-glycine + a 1,2-diacyl-sn-glycero-3-phosphoethanolamine. An example of this reaction is the removal of ATG8 from membranes to which it is covalently linked to a phosphatidylethanolamid via its terminal glycine residue.
Identifier: GO:0019786
Synonyms: Atg8-specific protease activity
Parent terms: is a hydrolase activity; is a catalytic activity, acting on a protein
